GO term: adrenal gland development
Species: Homo sapiens
Database: Gene Ontology annotations
Description: The process whose specific outcome is the progression of the adrenal gland over time, from its formation to the mature structure. This gland can either be a discrete structure located bilaterally above each kidney, or a cluster of cells in the head kidney that perform the functions of the adrenal gland. In either case, this organ consists of two cells types, aminergic chromaffin cells and steroidogenic cortical cells.
Identifier: GO:0030325
Parent terms: is a gland development; part of endocrine system development
Child terms with annotated genes: adrenal cortex development (2); adrenal chromaffin cell differentiation (1)
Aspect: biological process
Evidence codes: IBA biological aspect of ancestor; IEA electronic annotation; IEP expression pattern; IGI genetic interaction; IMP mutant phenotype; ISS sequence or structural similarity

Genes annotated directly (9):
- DKK3 (dickkopf Wnt signaling pathway inhibitor 3): involved in, IEP PMID:12844346
- MDK (midkine): involved in, ISS; IEA
- NF1 (neurofibromin 1): involved in, ISS
- NR0B1 (nuclear receptor subfamily 0 group B member 1): involved in, IMP PMID:7990953; IBA
- SALL1 (spalt like transcription factor 1): involved in, IEP PMID:12065233
- STRA6 (signaling receptor and transporter of retinol STRA6): involved in, IMP PMID:17273977
- WNT11 (Wnt family member 11): involved in, IEP PMID:9757009
- WNT4 (Wnt family member 4): involved in, IEP PMID:12844346
- WT1 (WT1 transcription factor): involved in, IGI with UniProtKB:P22561 PMID:10101119

Genes annotated directly: involved in, IEA (5):
CRHR1, SMAD4, TSPO, SMAD3, INSR

Further genes annotated to more specific terms (2):
INSM1, CITED2
